GO0015293 symporter activity
Homo sapiens, miEAA, miRWalk GO mature

microRNAs (46):
- hsa-let-7b-5p
- hsa-let-7d-5p
- hsa-let-7e-5p
- hsa-miR-1-3p
- hsa-miR-100-5p
- hsa-miR-101-3p
- hsa-miR-106b-5p
- hsa-miR-1229-3p
- hsa-miR-124-3p
- hsa-miR-125b-5p
- hsa-miR-1260b
- hsa-miR-128-3p
- hsa-miR-148a-3p
- hsa-miR-148b-3p
- hsa-miR-151a-5p
- hsa-miR-16-5p
- hsa-miR-17-5p
- hsa-miR-186-5p
- hsa-miR-18a-3p
- hsa-miR-18a-5p
- hsa-miR-192-5p
- hsa-miR-193b-3p
- hsa-miR-194-5p
- hsa-miR-196a-5p
- hsa-miR-215-5p
- hsa-miR-23b-3p
- hsa-miR-26b-5p
- hsa-miR-30a-5p
- hsa-miR-320a-3p
- hsa-miR-324-5p
- hsa-miR-335-5p
- hsa-miR-340-5p
- hsa-miR-373-3p
- hsa-miR-376a-3p
- hsa-miR-376a-5p
- hsa-miR-378a-5p
- hsa-miR-425-5p
- hsa-miR-484
- hsa-miR-500a-5p
- hsa-miR-548v
- hsa-miR-615-3p
- hsa-miR-744-5p
- hsa-miR-877-5p
- hsa-miR-9-5p
- hsa-miR-92a-3p
- hsa-miR-98-5p
